# benzquinamide

Organism: Homo sapiens
Source: DrugCentral

Targets (7):
- ADRA2A (adrenoceptor alpha 2A): pKi 5.865; gpcr
- ADRA2B (adrenoceptor alpha 2B): pKi 6.161; gpcr
- ADRA2C (adrenoceptor alpha 2C): pKi 6.264; gpcr
- DRD2 (dopamine receptor D2): agonist; mechanism of action; pKi 5.4; gpcr
- DRD3 (dopamine receptor D3): pKi 5.445; gpcr
- DRD4 (dopamine receptor D4): pKi 6.241; gpcr
- PTGS2 (prostaglandin-endoperoxide synthase 2): inhibitor; pIC50 8.32; enzyme
